Disease: Depression, Postpartum
Species: Homo sapiens
Database: DisGeNET, all sources
UMLS: C0221074
Class: Mental or Behavioral Dysfunction

Score 0.3 or more (7):
SLC6A4 HP1BP3 TTC9B HTR1A MTHFR OPRM1 PER2

Score 0.1 to 0.3 (2):
- GABRD (gamma-aminobutyric acid type A receptor subunit delta)
- IL10 (interleukin 10)

Score below 0.1, mostly text-mined (45):
- OXTR (oxytocin receptor)
- BDNF (brain derived neurotrophic factor)
- NR3C1 (nuclear receptor subfamily 3 group C member 1)
- TPO (thyroid peroxidase)
- SAGE1 (sarcoma antigen 1)
- SERPINA3 (serpin family A member 3)
- ABO (ABO, alpha 1-3-N-acetylgalactosaminyltransferase and alpha 1-3-galactosyltransferase)
- ACTG1 (actin gamma 1)
- ACTG2 (actin gamma 2, smooth muscle)
- ATP5F1A (ATP synthase F1 subunit alpha)
- OPN1SW (opsin 1, short wave sensitive)
- TSPO (translocator protein)
- SERPINA6 (serpin family A member 6)
- CRH (corticotropin releasing hormone)
- CRP (C-reactive protein)
- EGR3 (early growth response 3)
- ESR1 (estrogen receptor 1)
- GALR1 (galanin receptor 1)
- GATA3 (GATA binding protein 3)
- HPD (4-hydroxyphenylpyruvate dioxygenase)
- HSD11B1 (hydroxysteroid 11-beta dehydrogenase 1)
- IL6 (interleukin 6)
- KRT7 (keratin 7)
- NR3C2 (nuclear receptor subfamily 3 group C member 2)
- MPI (mannose phosphate isomerase)
- NPPA (natriuretic peptide A)
- PRL (prolactin)
- TAL1 (TAL bHLH transcription factor 1, erythroid differentiation factor)
- CCN6 (cellular communication network factor 6)
- ADIPOQ (adiponectin, C1Q and collagen domain containing)
- FHL5 (four and a half LIM domains 5)
- ACOT7 (acyl-CoA thioesterase 7)
- PART1 (prostate androgen-regulated transcript 1)
- AGO2 (argonaute RISC catalytic component 2)
- VSX1 (visual system homeobox 1)
- SCLY (selenocysteine lyase)
- ARID4B (AT-rich interaction domain 4B)
- KRT88P (keratin 88, pseudogene)
- CREB3L1 (cAMP responsive element binding protein 3 like 1)
- COPD (Pulmonary disease, chronic obstructive, severe early-onset)
- ACTBL2 (actin beta like 2)
- POTEKP (POTE ankyrin domain family member K, pseudogene)
- MARCHF11 (membrane associated ring-CH-type finger 11)
- POTEM (POTE ankyrin domain family member M)
- STIN2-VNTR
